# TET2 (tet methylcytosine dioxygenase 2)

Organism: Homo sapiens
Source: ChEA3 tissue library, colon
Content: genes co-expressed with the factor in samples of this tissue

Co-expressed genes (300):
PHACTR1, RASGEF1B, REL, OR4A14P, ATP8B4, HLA-DQA1, RP11-153M7.3, TSSC2, QRSL1P3, KLF3P1, ZNF415P1, ZNF331, GRK3, HIVEP1, C4orf36, ZEB2, GSG1, CYSLTR2, DENND4A, DCDC1, TAF9BP1, REV3L, CCL22, CIITA, LDLRAD4,
NANOGP4, ADGRE4P, GPR183, DOCK10, CDKL5, FCER1A, ST18, DISC1, EBLN2, KLHL33, C9orf72, NOTCH2NLA, PSMD8P1, RP11-254B13.4, SCIMP, OR7E94P, CAP2P1, SNX29, RP11-16E23.4, XKR9, CCL3L1, MTCYBP3, RP11-571F15.2, GPRIN3, MPEG1,
BEST1, CFLAR, SPP2, AKAP13, HERC2P5, PLSCR2, HERC2P8, ZNF708, RP11-34E5.4, PDLIM1P4, CSF2RA, ATXN7, JMJD1C, FCF1P5, BAZ2B, CD80, CYSLTR1, RP11-10L12.2, ARID1B, NR4A3, SFT2D2, CLEC4F, LY9, OR52J1P, SLCO1A2,
CH17-8C20.5, ATAD2B, AF111168.1, ATP9B, GDAP2, MTRNR2L11, EYS, RP11-575G13.2, PLEKHM3, NONOP2, MRPL37P1, C10orf53, KMT2C, AC010733.5, TVP23A, RP11-274B21.1, TNRC6B, INO80D, SPC25, AC008565.1, NR4A2, PIK3CG, C5orf58, FAM180B, SFMBT2,
SLC30A4, AC092881.1, RP11-277I20.3, ANKRD44, RPL32P1, CNOT2, LYST, PRDM1, USF3, LHFPL5, WDR7, SHPRH, HLA-L, WFDC11, RP11-157K17.5, PPIP5K2, ZNF100, FCGR2C, KCTD9P1, NAP1L4P1, NPIPB9, LPAL2, MTND5P2, RP5-1041C10.3, CCT6B,
SCLT1, RC3H1, RP11-226E21.4, SLC24A4, SERPINB9, GPR132, FLT3, TASL, ZBTB37, CD84, RP13-228J13.8, CD1C, CD1E, RP11-404O13.4, RABGAP1L, HAVCR2, ZNF141, ADAM28, SLC9A4, RPGRIP1, ELMO1, RPS2P44, GPR82, FBXL20, RP11-470B22.1,
PUS10, IDO2, GABRB2, LIPN, ZNF366, DENND1B, HTN3, GNRHR2, ORC4, AOAH, SNX27, OR4F13P, RICTOR, MAB21L3, SCN4B, CARF, ETV6, KCNE1, ZNF788P, ICOSLG, USP15, TTYH2, C17orf107, ZNF493, KYNU,
MTCO1P4, PIK3C3, ZNF43, HLA-DRB4, ARHGAP22, KLHL6, GOLGA2P11, BACH1, MDM4, GLRA3, TTLL9, ZNF280D, ZNF548, MARK2P8, GNA13, RP11-18B3.3, SLC16A7, MOSPD2, HYCC2, CTC-281F24.3, KANSL1, IL1B, MTND5P32, HYPK, OR2T7,
DPY19L2P2, MBD5, FNIP2, ZNF267, HLA-DOA, RP11-925D8.3, DMXL2, RPS16P5, DCLRE1C, ZNF407, PCNX2, CYP4V2, MSR1, RP11-848G14.5, BCL11A, MTND3P1, HTR1DP1, ALPK1, ATF7IP, MGAT4C, ZNF814, OR2B11, RP11-98J23.1, CASS4, CD83,
HLA-DQB2, MTRNR2L3, HACD4, ZNF611, CYRIA, WDPCP, ABHD18, IL20, EP300, MPV17L, RILPL2, OR5B21, ST8SIA4, FGD2, POU5F2, SRGAP1, SMAD2, PTPN22, SIGLEC10, SMG1, ZFYVE26, RP11-12A20.7, ZNF652, ZNF571, PRDM5,
RPS3P2, FRK, CRLF2, NLRP3, MTCO1P1, PHACTR2P1, LRIG2, TRPC5, GATAD2B, NCOA2, NAIP, EIF4EP1, CCDC88A, RP11-674I16.1, ZNF808, PLAUR, KIAA0825, ARL17A, ZSCAN30, MTRNR2L10, KDM6B, MCM9, NFKB1, RPS26P21, IFNK,
MARCHF1, LRRC18, CLEC7A, MTCYBP23, APAF1, ADA2, UBN2, ARIH1, RP11-638I2.10, UTRN, VPS13B, ZNF675, CCR5, TCTN1, ZDHHC15, OR7E100P, HLA-DPB1, CHD9, CCDC144BP, VCPIP1, PLEKHA5, CACNA2D3, GOLGA8R, SSX5, CRLF3
